# positive regulation of GTPase activity

Organism: Arabidopsis thaliana
Source: Gene Ontology annotations
Aspect: biological process
Evidence codes: IDA direct assay; ISS sequence or structural similarity

Any process that activates or increases the activity of a GTPase.

Genes annotated directly (1):
- REN1 (Rho GTPase activation protein (RhoGAP) with PH domain-containing protein): involved in, IDA PMID:19108776

Genes annotated directly: involved in, ISS (9):
AT1G23140, AT1G48590, AT1G66360, AT1G70790, AT1G70810, AT1G73580, AT2G01540, AT5G47710, EHB1

Identifier: GO:0043547
Synonyms: up regulation of GTPase activity; up-regulation of GTPase activity; upregulation of GTPase activity
Parent terms: is a regulation of GTPase activity; is a positive regulation of hydrolase activity
